Disease: colitis
Species: Xenopus tropicalis
Database: Alliance of Genome Resources disease annotations
Description: An inflammatory bowel disease that involves inflammation located in colon.
Identifier: DOID:0060180
Synonyms: colitides
Parent terms: is a inflammatory bowel disease; is a colonic disease
Child terms with annotated genes: ischemic colitis (3); chemical colitis (1); ulcerative colitis (108)
Evidence codes: IEA electronic annotation

Associated genes (104):
- icos (inducible T-cell costimulator): marker via orthology, IEA based on Icos (Rno)
- adipoq (adiponectin, C1Q and collagen domain containing): marker via orthology, IEA based on Adipoq (Rno)
- mhc1-uca (major histocompatibility complex, class 1, UC alpha chain): implicated via orthology, IEA based on HLA-B (Hsa)
- LOC100494903 (intercellular adhesion molecule 5): marker via orthology, IEA based on Icam1 (Rno)
- mapk1 (mitogen-activated protein kinase 1): marker via orthology, IEA based on Mapk1 (Rno)
- kdr (kinase insert domain receptor): marker via orthology, IEA based on Kdr (Rno)
- LOC105946938 (interleukin-1 beta-like): implicated via orthology, IEA based on Il1b (Rno)
- apln (apelin): marker via orthology, IEA based on Apln (Rno)
- fas (Fas cell surface death receptor): implicated via orthology, IEA based on Fas (Rno)
- aqp7 (aquaporin 7): marker via orthology, IEA based on AQP7 (Hsa)
- LOC100497756 (mucin-2): implicated via orthology, IEA based on Muc2 (Rno)
- mhc1-uaa (major histocompatibility complex, class I, UA alpha chain): implicated via orthology, IEA based on HLA-B (Hsa)
- nfe2l2 (NFE2 like bZIP transcription factor 2): marker via orthology, IEA based on Nfe2l2 (Rno)
- LOC100492329 (mucin-2): implicated via orthology, IEA based on Muc2 (Rno)
- esr2 (estrogen receptor 2): marker via orthology, IEA based on Esr2 (Rno)
- socs3 (suppressor of cytokine signaling 3): marker via orthology, IEA based on Socs3 (Rno)
- tff3.2 (trefoil factor 3, gene 2): marker via orthology, IEA based on Tff1 (Rno)
- chuk (component of inhibitor of nuclear factor kappa B kinase complex): marker via orthology, IEA based on Chuk (Rno)
- kcnma1 (potassium calcium-activated channel subfamily M alpha 1): marker via orthology, IEA based on Kcnma1 (Rno)
- sell (selectin L): implicated via orthology, IEA based on Sell (Rno)
- anxa1.3 (annexin A1 gene 3): marker via orthology, IEA based on Anxa1 (Rno)
- ucn (urocortin): marker via orthology, IEA based on Ucn (Rno)
- tac1 (tachykinin precursor 1): marker via orthology, IEA based on Tac1 (Rno)
- cxcr2 (C-X-C motif chemokine receptor 2): implicated via orthology, IEA based on Cxcr2 (Rno)
- LOC100485405 (mucin-2): implicated via orthology, IEA based on Muc2 (Rno)
- LOC100485356 (mucin-2): implicated via orthology, IEA based on Muc2 (Rno)
- LOC100498223 (mucin-2): implicated via orthology, IEA based on Muc2 (Rno)
- selp (selectin P): marker via orthology, IEA based on Selp (Rno)
- il6 (interleukin 6): implicated via orthology, IEA based on Il6 (Rno)
- mpo (myeloperoxidase): marker via orthology, IEA based on Mpo (Rno)
- LOC100494747 (mucin-2): implicated via orthology, IEA based on Muc2 (Rno)
- cat (catalase, gene 1): implicated via orthology, IEA based on Cat (Rno)
- slc6a14.2 (solute carrier family 6 member 14, gene 2): marker via orthology, IEA based on Slc6a14 (Rno)
- cd40 (CD40 molecule, TNF receptor superfamily member 5): implicated via orthology, IEA based on Cd40 (Rno)
- mmp2 (matrix metallopeptidase 2): marker via orthology, IEA based on Mmp2 (Rno)
- ifng (interferon gamma): marker via orthology, IEA based on Ifng (Rno)
- hamp (hepcidin 1): marker via orthology, IEA based on Hamp (Rno)
- tnfrsf1a (TNF receptor superfamily member 1A): implicated via orthology, IEA based on Tnfrsf1a (Rno)
- hmgb1 (high mobility group box 1): marker via orthology, IEA based on Hmgb1 (Rno)
- tff3 (trefoil factor 3, gene 1): marker via orthology, IEA based on Tff1 (Rno)
- csf3 (colony stimulating factor 3): implicated via orthology, IEA based on CSF3 (Hsa)
- cckbr (CCKBR cholecystokinin B receptor): implicated via orthology, IEA based on Cckbr (Rno)
- ppargc1a (PPARG coactivator 1 alpha): implicated via orthology, IEA based on Ppargc1a (Rno)
- chrna7 (cholinergic receptor, nicotinic alpha 7): implicated via orthology, IEA based on Chrna7 (Rno)
- LOC116411693 (tachykinin-like peptide): marker via orthology, IEA based on Tac1 (Rno)
- pdgfrb (platelet-derived growth factor receptor, beta polypeptide): marker via orthology, IEA based on Pdgfrb (Rno)
- adam17 (ADAM metallopeptidase domain 17): marker via orthology, IEA based on Adam17 (Rno)
- trpv1 (transient receptor potential cation channel, subfamily V, member 1): marker via orthology, IEA based on Trpv1 (Rno)
- LOC100490280 (mucin-2): implicated via orthology, IEA based on Muc2 (Rno)
- akt1 (AKT serine/threonine kinase 1): marker via orthology, IEA based on Akt1 (Rno)
- epx (eosinophil peroxidase): marker via orthology, IEA based on Mpo (Rno)
- LOC108644500 (intercellular adhesion molecule 3): marker via orthology, IEA based on Icam1 (Rno)
- ikbkb (inhibitor of kappa light polypeptide gene enhancer in B-cells, kinase beta): marker via orthology, IEA based on Ikbkb (Rno)
- ptger4 (prostaglandin E receptor 4): implicated via orthology, IEA based on Ptger4 (Rno)
- itga4 (integrin subunit alpha 4): marker via orthology, IEA based on Itga4 (Rno)
- cxcl8b.2 (C-X-C motif chemokine ligand 8b gene 2): implicated via orthology, IEA based on CXCL8 (Hsa)
- nos3 (nitric oxide synthase 3): marker via orthology, IEA based on Nos3 (Rno)
- cat.2 (catalase, gene 2): implicated via orthology, IEA based on Cat (Rno)
- nfkbia (NFKB inhibitor alpha): implicated via orthology, IEA based on Nfkbia (Rno)
- cxcl8a.2 (C-X-C motif chemokine ligand 8a gene 2): implicated via orthology, IEA based on CXCL8 (Hsa)
- foxp3 (forkhead box P3): implicated via orthology, IEA based on Foxp3 (Rno)
- cxcl2 (C-X-C motif chemokine ligand 2): implicated via orthology, IEA based on CXCL8 (Hsa)
- tacr1 (tachykinin receptor 1): marker via orthology, IEA based on Tacr1 (Rno)
- rela (RELA proto-oncogene, NF-kB subunit): marker via orthology, IEA based on Rela (Rno)
- il1b (interleukin 1 beta): implicated via orthology, IEA based on Il1b (Rno)
- ntrk2 (neurotrophic receptor tyrosine kinase 2): marker via orthology, IEA based on Ntrk2 (Rno)
- il10 (interleukin 10): marker via orthology, IEA based on Il10 (Rno)
- LOC100485197 (mucin-2): implicated via orthology, IEA based on Muc2 (Rno)
- tlr3 (toll like receptor 3): marker via orthology, IEA based on Tlr3 (Rno)
- hmox1 (heme oxygenase 1): marker via orthology, IEA based on Hmox1 (Rno)
- mmp9.2 (matrix metallopeptidase 9 gene 2): marker via orthology, IEA based on Mmp9 (Rno)
- fgf7 (fibroblast growth factor 7): implicated via orthology, IEA based on FGF7 (Hsa)
- LOC100494743 (intercellular adhesion molecule 5): marker via orthology, IEA based on Icam1 (Rno)
- atp5f1a (ATP synthase F1 subunit alpha): marker via orthology, IEA based on Atp5f1a (Rno)
- cat.3 (catalase, gene 3): implicated via orthology, IEA based on Cat (Rno)
- si (sucrase-isomaltase): marker via orthology, IEA based on Si (Rno)
- hsf1 (heat shock transcription factor 1): marker via orthology, IEA based on Hsf1 (Rno)
- anxa1 (annexin A1 gene 1): marker via orthology, IEA based on Anxa1 (Rno)
- arrb1 (arrestin beta 1): marker via orthology, IEA based on Arrb1 (Rno)
- gata3 (GATA binding protein 3): marker via orthology, IEA based on Gata3 (Rno)
- lct.2 (lactase, gene 2): marker via orthology, IEA based on Lct (Rno)
- retn.3 (resistin, gene 3): implicated via orthology, IEA based on Retn (Rno)
- LOC100498375 (mucin-2): implicated via orthology, IEA based on Muc2 (Rno)
- mif (macrophage migration inhibitory factor): implicated via orthology, IEA based on Mif (Rno)
- atp5f1d (ATP synthase F1 subunit delta): marker via orthology, IEA based on Atp5f1d (Rno)
- ptgs2 (prostaglandin-endoperoxide synthase 2): marker via orthology, IEA based on Ptgs2 (Rno)
- ntrk1 (neurotrophic receptor tyrosine kinase 1): marker via orthology, IEA based on Ntrk1 (Rno)
- cxcl8a (C-X-C motif chemokine ligand 8a gene 1): implicated via orthology, IEA based on CXCL8 (Hsa)
- ca1 (carbonic anhydrase I): marker via orthology, IEA based on Ca1 (Rno)
- tnf (tumor necrosis factor): implicated via orthology, IEA based on Tnf (Rno)
- vcam1 (vascular cell adhesion molecule 1): marker via orthology, IEA based on Vcam1 (Rno)
- nos2 (nitric oxide synthase 2): marker via orthology, IEA based on Nos2 (Rno)
- apoa4 (apolipoprotein A4): implicated via orthology, IEA based on APOA4 (Hsa)
- arg1 (arginase 1): marker via orthology, IEA based on ARG1 (Hsa)
- muc2 (mucin 2, oligomeric mucus/gel-forming): implicated via orthology, IEA based on Muc2 (Rno)
- fgf10 (fibroblast growth factor 10): implicated via orthology, IEA based on FGF10 (Hsa), Fgf10 (Rno)
- msh2 (mutS homolog 2): marker via orthology, IEA based on Msh2 (Rno)
- jak2 (Janus kinase 2 (a protein tyrosine kinase)): marker via orthology, IEA based on Jak2 (Rno)
- LOC100494113 (mucin-2): implicated via orthology, IEA based on Muc2 (Rno)
- bcl2 (B-cell CLL/lymphoma 2): marker via orthology, IEA based on Bcl2 (Rno)
- npy (neuropeptide Y): implicated via orthology, IEA based on Npy (Rno)
- slc6a14 (solute carrier family 6 member 14, gene 1): marker via orthology, IEA based on Slc6a14 (Rno)
- bmp6 (bone morphogenetic protein 6): marker via orthology, IEA based on Bmp6 (Rno)
- pdgfra (platelet derived growth factor receptor alpha): marker via orthology, IEA based on Pdgfra (Rno)

Further genes annotated to more specific terms (77):
- acsm3 (acyl-CoA synthetase medium chain family member 3)
- adrb2 (adrenoceptor beta 2)
- alpi (alkaline phosphatase, intestinal, gene 1)
- brinp3 (bone morphogenetic protein/retinoic acid inducible neural-specific 3)
- btn2a1 (butyrophilin subfamily 2 member A1)
- btnl8 (butyrophilin like 8)
- ccl20 (C-C motif chemokine ligand 20)
- ccl20.2 (C-C motif chemokine 20 gene 2)
- ccl20a (C-C motif chemokine 20)
- ccr2 (chemokine (C-C motif) receptor 2)
- cdkn1a (cyclin-dependent kinase inhibitor 1A)
- col18a1 (collagen type XVIII alpha 1)
- col1a1 (collagen, type I, alpha 1)
- col6a3 (collagen type VI alpha 3 chain)
- cxcr3.2 (C-X-C motif chemokine receptor 3 gene 2)
- cxcr4 (C-X-C motif chemokine receptor 4)
- cyp24a1 (cytochrome P450 family 24 subfamily A member 1)
- duox1 (dual oxidase 1)
- duox2 (dual oxidase 2)
- f2 (coagulation factor II, thrombin)
- faslg (Fas ligand)
- fcgr1 (Fc receptor, IgG, high affinity I)
- fcrla (high affinity immunoglobulin gamma Fc receptor I)
- fcrlb (Fc receptor like B)
- gc (group-specific component (vitamin D binding protein))
- gpx1 (glutathione peroxidase 1)
- gpx2 (glutathione peroxidase 2)
- gstm1 (glutathione S-transferase mu 1)
- gstt1 (glutathione S-transferase theta 1)
- hnmt (histamine N-methyltransferase)
- hspa4 (heat shock protein family A (Hsp70) member 4)
- htra1 (htra serine peptidase 1)
- htra4 (htra serine peptidase 4)
- igf1r (insulin like growth factor 1 receptor)
- igf2 (insulin like growth factor 2)
- LOC100485074 (butyrophilin subfamily 3 member A2)
- LOC100485233 (putative selection and upkeep of intraepithelial T-cells protein 1 homolog)
- LOC100494132 (Fc receptor-like protein 6)
- LOC100494460 (Fc receptor-like protein 2)
- LOC100494525 (butyrophilin-like protein 10)
- LOC100495215 (selection and upkeep of intraepithelial T-cells protein 2-like)
- LOC100495695 (butyrophilin-like protein 8)
- LOC100496798 (butyrophilin subfamily 1 member A1)
- LOC100496876 (selection and upkeep of intraepithelial T-cells protein 2)
- LOC100497039 (selection and upkeep of intraepithelial T-cells protein 2)
- LOC100497195 (selection and upkeep of intraepithelial T-cells protein 2)
- LOC100497748 (thrombomodulin)
- LOC101731430 (selection and upkeep of intraepithelial T-cells protein 2-like)
- LOC101731445 (butyrophilin-like protein 10)
- LOC101733331 (butyrophilin subfamily 3 member A2)
- LOC101733514 (selection and upkeep of intraepithelial T-cells protein 1)
- LOC101733573 (butyrophilin subfamily 3 member A2)
- LOC101733623 (selection and upkeep of intraepithelial T-cells protein 2)
- LOC105945166 (selection and upkeep of intraepithelial T-cells protein 1)
- LOC116406858 (high affinity immunoglobulin gamma Fc receptor I-like)
- LOC116406860 (Fc receptor-like protein 3)
- mhc2-dab (major histocompatibility complex, class II, DA beta)
- mmp1 (matrix metallopeptidase 1)
- mtrr (5-methyltetrahydrofolate-homocysteine methyltransferase reductase)
- npsr1 (neuropeptide S receptor 1)
- pon2 (paraoxonase 2)
- ptgs1 (prostaglandin-endoperoxide synthase 1)
- rhoa.2 (ras homolog gene family, member A, gene 2)
- rhob (ras homolog family member B)
- rhoc (ras homolog family member C)
- rnd3 (Rho family GTPase 3)
- serpina1 (serpin peptidase inhibitor, clade A (alpha-1 antiproteinase, antitrypsin), member 1)
- serpine1 (serpin peptidase inhibitor, clade E (nexin, plasminogen activator inhibitor type 1), member 1)
- slc11a1 (solute carrier family 11 member 1)
- stat3 (signal transducer and activator of transcription 3 gene 1)
- stat3.2 (signal transducer and activator of transcription 3, gene 2)
- thbd (thrombomodulin)
- vegfa (vascular endothelial growth factor A)
- vegfb (vascular endothelial growth factor B)
- vip (vasoactive intestinal peptide)
- vipr1 (vasoactive intestinal peptide receptor 1)
- XB5960289 (provisional ortholog of Fc receptor like 4)
